NSC-292213
Homo sapiens, Probes & Drugs

Targets (6):
- ALOX12 (arachidonate 12-lipoxygenase, 12S type): biochemical pActivity 6.82
- ATIC (5-aminoimidazole-4-carboxamide ribonucleotide formyltransferase/IMP cyclohydrolase): biochemical pActivity 5.06
- CYP2C9 (cytochrome P450 family 2 subfamily C member 9): biochemical pActivity 6.5
- HPGD (15-hydroxyprostaglandin dehydrogenase): biochemical pActivity 5.35
- HSD17B10 (hydroxysteroid 17-beta dehydrogenase 10): biochemical pActivity 5.45
- TSHR (thyroid stimulating hormone receptor): biochemical pActivity 5.5
